CAAX-box protein processing (GO:0071586)
Homo sapiens, miEAA, GO Annotations indirect mature

microRNAs (61):
- hsa-miR-124-3p
- hsa-miR-1275
- hsa-miR-1305
- hsa-miR-141-3p
- hsa-miR-24-3p
- hsa-miR-30a-5p
- hsa-miR-30b-5p
- hsa-miR-30c-5p
- hsa-miR-30d-5p
- hsa-miR-30e-5p
- hsa-miR-328-5p
- hsa-miR-3973
- hsa-miR-423-5p
- hsa-miR-4259
- hsa-miR-4447
- hsa-miR-4472
- hsa-miR-4651
- hsa-miR-4665-5p
- hsa-miR-4686
- hsa-miR-484
- hsa-miR-520g-3p
- hsa-miR-520h
- hsa-miR-548a-5p
- hsa-miR-548ab
- hsa-miR-548ad-5p
- hsa-miR-548ae-5p
- hsa-miR-548ak
- hsa-miR-548am-5p
- hsa-miR-548ap-5p
- hsa-miR-548aq-5p
- hsa-miR-548ar-5p
- hsa-miR-548as-3p
- hsa-miR-548as-5p
- hsa-miR-548au-5p
- hsa-miR-548ay-5p
- hsa-miR-548b-5p
- hsa-miR-548bb-5p
- hsa-miR-548c-5p
- hsa-miR-548d-5p
- hsa-miR-548h-5p
- hsa-miR-548i
- hsa-miR-548j-5p
- hsa-miR-548o-5p
- hsa-miR-548w
- hsa-miR-548y
- hsa-miR-559
- hsa-miR-607
- hsa-miR-608
- hsa-miR-6751-5p
- hsa-miR-6752-5p
- hsa-miR-6756-5p
- hsa-miR-6766-5p
- hsa-miR-6795-5p
- hsa-miR-6803-5p
- hsa-miR-6840-3p
- hsa-miR-6842-5p
- hsa-miR-6885-5p
- hsa-miR-6887-5p
- hsa-miR-7109-5p
- hsa-miR-7110-5p
- hsa-miR-98-5p
